TEX14 (Homo sapiens): relations recorded in curated interaction databases

TEX14 interacts with ANXA1 (IntAct/BioGRID) [PMID 32707033]; CALML3 (IntAct/BioGRID) [PMID 32707033]; CEP55 (IntAct/BioGRID) [PMID 20176808, 32707033, 37100772]; CRYAB (IntAct/BioGRID) [PMID 32707033]; CTSG (IntAct/BioGRID) [PMID 32707033]; DDIT4L (IntAct/BioGRID) [PMID 32296183]; DEFA1 (IntAct) [PMID 32707033]; DEFA1B (IntAct) [PMID 32707033]; DNAJB6 (IntAct/BioGRID) [PMID 32707033]; DSC3 (IntAct/BioGRID) [PMID 32707033]; DSP (IntAct/BioGRID) [PMID 32707033]; GSN (IntAct/BioGRID) [PMID 32707033]; HSPB1 (IntAct/BioGRID) [PMID 32707033]; LGALS7 (IntAct) [PMID 32707033]; LGALS7B (IntAct) [PMID 32707033]; LHX3 (IntAct/BioGRID) [PMID 32296183]; LMNA (IntAct/BioGRID) [PMID 32707033]; LMO4 (IntAct/BioGRID) [PMID 32296183]; LTF (IntAct/BioGRID) [PMID 32707033]; LYPD3 (IntAct/BioGRID) [PMID 32707033]; MEOX2 (BioGRID) [PMID 32296183]; PDCD6IP (IntAct) [PMID 37100772]; PDIA3 (IntAct/BioGRID) [PMID 30021884]; REST (BioGRID) [PMID 25453754]; S100A11 (IntAct/BioGRID) [PMID 32707033].
TEX14 interacts with SERPINB13 (IntAct/BioGRID) [PMID 32707033]; SERPINB3 (IntAct/BioGRID) [PMID 32707033]; SERPINB5 (IntAct/BioGRID) [PMID 32707033]; SFN (IntAct/BioGRID) [PMID 32707033]; SPINK5 (IntAct/BioGRID) [PMID 32707033]; TNIP1 (IntAct/BioGRID) [PMID 32707033]; TNIP2 (IntAct/BioGRID) [PMID 32707033]; TSC1 (IntAct/BioGRID) [PMID 32707033].